Disease: Ehlers-Danlos syndrome classic type 1
Species: Xenopus tropicalis
Database: Alliance of Genome Resources disease annotations
Description: An Ehlers-Danlos syndrome that is characterized by loose-jointedness and fragile, bruisable skin that heals with peculiar 'cigarette-paper' scars and that has material basis in heterozygous mutation in the collagen alpha-1(V) gene (COL5A1) on chromosome 9q34.
Identifier: DOID:14720
Synonyms: EDS1; EDSCL1; EDS I; Ehlers-Danlos syndrome, classic severe form; Ehlers-Danlos syndrome, classic type; Ehlers-Danlos syndrome, Gravis type
Parent terms: is a autosomal dominant disease; is a Ehlers-Danlos syndrome
Evidence codes: IEA electronic annotation

Associated genes (3):
- lum (lumican): implicated via orthology, IEA based on Lum (Mmu)
- col5a1 (collagen, type V, alpha 1): implicated via orthology, IEA based on COL5A1 (Hsa), Col5a1 (Mmu)
- col5a2 (collagen, type V, alpha 2): implicated via orthology, IEA based on Col5a2 (Mmu)
